Organism: Homo sapiens
Source: Human Phenotype Ontology gene annotations

Genes with this phenotype in their diseases (1):
- GLB1 (galactosidase beta 1): mucopolysaccharidosis type 4B (OMIM:253010)

Phenotype: Intimal thickening in the coronary arteries
Identifier: HP:0005292
Parent terms: is a Abnormal coronary artery morphology
